Organism: Homo sapiens
Source: Harmonizome dataset GWASdb SNP-Disease Associations
Set type: disease
Association: gene-disease associations by manual GWAS curation
Measurement: genetic association by data aggregation from genome-wide association and other genetic association studies

Genes (369):
HLA-DRA, IL23R, STAT4, TSBP1, LPP, ATG16L1, NOTCH4, TNXB, BLTP1, OTUD3, ATXN2, ITGAM, ERBB3, BAG6, TAP2, MCCD1, CARINH, HLA-F-AS1, EHMT2, CLEC16A, HLA-DMB, C2, NAA25, CD58, NKX2-3,
ETS1, CTSH, HLA-DQA2, HLA-DQB2, HLA-DRB4, IL13, EVI5, TAGAP, ZGPAT, CFB, TNFRSF1A, TRAF1, TNFSF14, AHI1, LACC1, BTNL2, PUS10, TNIP1, HLA-DQA1, TNFAIP3, GSDMB, TNFRSF13B, CEP43, MST1, MMEL1,
BACH2, GLIS3, ANKRD55, CD86, SIRPG, IL2RA, HLA-DMA, CCR6, CD69, IFIH1, PRKD2, CYP24A1, TNPO3, METTL1, CDSN, PSORS1C1, POU5F1, CTLA4, SP140, CBLB, STAT3, PTPN2, TNFSF15, TCF19, KIF1B,
SLC30A7, BANK1, RNF5, BRD2, NCOA5, SPRED2, PPT2, CDKAL1, ZMIZ1, STAT2, LOC100506459, ITLN1, JAZF1, ATXN2L, INAVA, HORMAD2, AGAP2, SBNO2, DHX16, ICOSLG, TIMMDC1, MALT1, IGF2, CD6, PHRF1,
DKKL1, ZNF767P, MAPK1, SKAP2, ICOS, RNASEL, PXK, PLEK, PVT1, ARHGAP31, CD40, SPATA2, CD226, CLECL1, MERTK, MPV17L2, C6orf15, ADAD1, SLC15A2, UBASH3A, CIMAP1B, BATF, IL7R, CTNNA3, ZFP90,
LOC100506047, MLANA, SLC44A4, IL17REL, MACIR, FAM107A, HLA-F, RPS6KB1, KCNMA1, MANBA, ZBTB46, PRRC2A, WHR1, HSPA1L, EPS15L1, MGAT5, SKIC2, HCG22, HACE1, PRKRA, SPEF2, LOC100294145, NELFE, SAE1, AK5,
SUMF1, SNHG28, TMEM39A, MPHOSPH9, MYNN, CLSTN2, SYK, KIF21B, ARHGEF10, PVR, ZNF433, VAV2, GPC5, TRIM31, KANK1, MUCL3, ASAP1, LINC01551, LEKR1, CSMD1, NDFIP1, PDZRN4, DNAJB11, RAPGEF5, FCRL3,
RELN, RPL5, RREB1, NRXN1, MOG, C1GALT1, ALPK2, TRIM2, PLCL2, BICD1, EGFL6, CHST12, NLRP11, CARMIL1, SLC24A3, TIAM1, TOGARAM2, TLL1, PCSK5, YWHAG, MET, AXDND1, TG, KPNB1, IGF2R,
FOXO3, NCKAP5, IL12A, CPAMD8, LOC100506023, GPR75-ASB3, MXI1, SAMD12, VTI1A, SVIL, POPDC3, POU2F3, FHIT, KCNIP1, DDX39B, HSDL1, IMMP2L, ETV6, PCDH7, DIPK1A, ELMO1, PIKFYVE, ERBB4, PHACTR2, HS6ST3,
TRIM10, HDAC9, SDCBP2, NXN, DYSF, TBC1D4, CLDN14, RNF213, PARD3B, NPHP3, TNKS, EFNA5, APBB1IP, MCTP2, ADAMTS16, GRM7, DPPA2, PKIA, HEMK1, CCHCR1, MAML3, GATC, CYFIP1, NKAIN2, ALDH1A2,
EVA1A, HSD17B2, CD300A, NSD1, CASK, COL27A1, SLIT2, NPHS2, DENND1A, ERG, TGFBR3, LRRC4C, PSORS1C2, ANKRD26P3, GRIK1, NRG1, GALNT17, CTNND2, STX8, E2F5, MAGEB10, LOC645177, DCAKD, TNP2, MYLK4,
RBFOX1, TRAPPC9, LOC388210, ST6GALNAC3, CPVL, MUC22, PTCHD1-AS, CPE, ITPA, NIN, KSR2, ARHGEF12, CADM2, MUC21, SYN3, SLC6A6, ZBTB20, CRACD, CPNE4, AACS, RIN2, BABAM2, ARHGEF3, TRIM26, ASB3,
OXCT1, APOM, DNAAF4, KCNB1, A2ML1, PLXNA2, TPP2, CNTN6, ANO2, ROBO2, OSBP2, IL6, NCF4, EPHA6, LOC158435, RPS6KA1, ARHGAP17, PPP3CA, ZFP69, IL7, RAB3B, HNRNPLL, RRP1B, ALK, GFI1,
AGBL1, KDM4C, GRIK4, GIMAP1-GIMAP5, DSCAML1, TENM4, NMT1, CENPM, AGPAT1, RSPO2, ASPA, TTC17, RALBP1, LOC253573, ATP8B4, DOCK2, SORBS2, SEC23B, USP8, ITGAV, MECOM, NQO1, DNM3, LRRK1, LINGO2,
UNC5B, PTGER3, CTNNA2, ICAM3, PDZD2, CDH11, TTYH2, HAPLN1, COL25A1, PAK5, TAFA1, MXD1, HDGFL3, DIAPH1, CYB5B, LOC440600, KLRB1, DSCAM, STK39

Set: demyelinating disease
Link: http://jjwanglab.org/gwasdb/gwasdb2/gwasdb2/go_trait/DOID:3213
